Organism: Schizosaccharomyces pombe
Source: Gene Ontology annotations
Aspect: biological process
Evidence codes: IMP mutant phenotype

Shown not to apply (1):
- SPOM_SPAC977.17 (MIP superfamily protein): involved in, IMP PMID:15031652

GO term: glycerol transmembrane transport
The directed movement of glycerol across a membrane. Glycerol is 1,2,3-propanetriol, a sweet, hygroscopic, viscous liquid, widely distributed in nature as a constituent of many lipids.
Identifier: GO:0015793
Parent terms: is a polyol transmembrane transport; is a carbohydrate transmembrane transport
